# HP_ABNORMAL_APPENDICULAR_MUSCLE_MORPHOLOGY

Organism: Homo sapiens
Source: MSigDB 2026.2.Hs, Human Phenotype Ontology

Abnormal appendicular muscle morphology. A structural anomaly of the appendicular musculature, comprising muscles of the upper limb and pectoral girdle as well as muscles of the lower limb and pelvic girdle. []

Members (682):
RYR3, TPM3, RPS29, REEP1, GFM2, PLOD1, CDK19, ADGRG1, GABRA3, POMK, PLOD3, GNB4, OSTM1, BRAF, TRPS1, GMPPA, PIK3CA, DPAGT1, MYMX, TARS2, ABCD1, DHPS, MAP3K20, ATP2A2, SDHB,
RPS17, DCTN1, PNPLA2, EBP, CLP1, HACD1, ADA2, CACNA1G, SBF1, CAPN1, HEXB, ESAM, MICU1, GABRA2, CACNA1B, DPM3, CHMP2B, UNC45B, LDB3, SMPX, CLTC, MT-CO3, ASH1L, AMPD3, SMN1,
PNPLA6, PRX, GTF3C3, BICD2, GFAP, FLI1, AIFM1, TSR2, CFAP410, HEATR3, ACTN2, FBN1, MDGA2, VPS13D, MME, CAPN3, GAN, PARS2, LAMB2, NEFH, LAMP2, LIPE, VHL, DNAJC6, DAO,
CDC42BPB, NOTCH2NLC, PRRT2, KCNJ18, RPL15, TNNT1, COLQ, ATP1A2, RPL35A, AR, CACNA1A, CAV1, FIG4, UBAP2L, PLIN4, NDC1, CHRNB1, NDUFA9, FRG1, LGI4, TARDBP, CLCN1, MAP3K7, PNPT1, TOP3A,
H4C5, NF2, GMPPB, CFL2, NF1, SALL4, RAB7A, COX20, PACS2, SPTAN1, UBQLN2, LPIN1, HK1, RFXAP, IBA57, YARS1, SGCB, POLR3A, GAA, CCND1, MTMR14, PRDM13, MAPT, ANXA11, ITPR1,
CPOX, DHX16, RASA1, GPHN, PDHA1, PCCA, ADCY5, HSPD1, GIPC1, COG4, RNF31, TSEN2, HSPB8, CYP7B1, SARDH, TRAPPC11, PCCB, TRPV4, VCP, DUX4, B4GALNT1, SLC12A6, TBX5, ERCC1, CPT1C,
SELENON, SLC33A1, NIPA1, SYNGAP1, FLNC, KBTBD13, ANO5, GDF11, KLC4, PRPH, TMEM43, ALG2, MYMK, KIF5A, MYH14, COL12A1, PEX7, MTHFR, INF2, CADM3, EPG5, KCNJ10, STIM1, RYR1, POLG2,
RARS1, DEPDC5, RPL26, LTBP4, SDHAF1, MTAP, SCYL1, RPS20, ZFYVE26, TRIM63, PLXND1, LIMS2, CYP27A1, CIDEC, RAF1, OBSL1, DST, NGLY1, LMNA, KDM1A, ATRX, HARS1, PIGN, COQ7, AP5Z1,
ATP6V1A, NDRG1, UBAP1, CLDN11, TDP1, LMOD3, SEPSECS, TYMP, COX18, LRSAM1, JAG1, MT-TE, LYST, SGCA, ERGIC1, SMARCB1, RPL11, RPL9, KLHL9, SLC1A2, ANG, KCNA2, OPA1, DNAJB2, CRPPA,
DSTYK, KIDINS220, ALX1, HMBS, FDXR, AP4M1, TBX3, FBXW11, MAL, MYF6, IGHMBP2, BIN1, DMD, VPS13A, BSCL2, GNB1, RBM8A, SLC39A14, TNR, BRF1, MPZ, NCAPD3, FLNA, AMPD1, ACTA1,
ARHGAP19, COL13A1, EGR2, PODXL, AAAS, KIF1B, AP3B2, TSEN34, COL25A1, SCN8A, PFN1, PIEZO2, MYL2, ABHD5, DOCK6, SYT2, SYNJ1, SMCHD1, SEPTIN9, EIF2B2, TUBA4A, PUS1, POGLUT1, PLEC, OPTN,
FZR1, ATP7B, RPS27, LRP12, SYNE1, RTN2, SLC13A5, PHKA1, BAP1, ABCD3, NTRK2, CHRNA1, DDC, UFC1, MLIP, DDHD2, DUX4L1, BAG3, PHKB, WARS1, ALS2, PI4K2A, TRIM32, RAI1, KCNA1,
SRPX2, SLC25A4, RRM1, RNU5B-1, SH3TC2, FHL1, LRIF1, GATA1, TNXB, GDAP1, GABBR2, SPAST, HADHB, RBSN, HMGCS1, POMT1, KAT6A, TAF15, GYG1, PHYH, NEK1, KCNB1, MRPS2, GRIK2, PTPN11,
CYFIP2, NUP62, EMILIN1, HMGCR, TRAK1, TM2D3, SPG11, PPOX, ANO10, UBTF, PLIN1, VMA21, POMGNT2, PTRHD1, TRIO, PRPS1, PYROXD1, MT-ATP6, IDUA, UBA5, RPS7, PYCR2, EIF2B3, ATP1A3, EIF4A3,
SPTLC2, KATNB1, HSPG2, CEP126, RAD51C, TK2, SCN4A, GABRA5, DALRD3, SPART, BRAT1, SGCD, ACTB, KY, DNMT3B, SUFU, SLC16A2, GNB2, SORD, HNRNPA2B1, SCYL2, GABRG2, HADHA, ATP5MC3, CPLANE1,
KDM2B, CACNA1S, PLP1, RPL5, DHDDS, BTD, SPTLC1, TCAP, GTPBP2, L1CAM, HSPB1, MORC2, MARS1, ASAH1, NOTCH3, SCN3A, FMR1, RPL18, DARS2, KLHL41, TTN, DAG1, KIF1A, TGFB3, HOXA13,
PSAP, SNUPN, MTTP, LBR, SMO, MATR3, ADSS1, ERCC8, ASXL1, ALX3, SOD1, FOXG1, UFSP2, SMN2, ATP1A1, DES, NUP54, DYSF, HACE1, SECISBP2, KDM5C, LARGE1, GRM7, FBLN5, FILIP1,
LAMA2, CRYAB, NUTM2B-AS1, PDGFB, DKK1, CHCHD10, ATL1, GLT8D1, ATP13A2, AKT1, MTRFR, DNAJC12, KPNA3, HSPB3, FUS, TNPO3, CNKSR2, SLC52A3, NUS1, EBF3, MUSK, SLC5A6, GNE, SLC38A3, ITPR3,
MPV17, DNA2, PDK3, FGFR2, MTPAP, SGCG, MYBPC1, GJB1, KCNC2, SPEG, RPS10, ALAD, SPG21, SDHD, FKTN, TBCE, PIGP, FBN2, POMT2, PLAA, ATL3, DNAJB6, NAA60, RPS28, USP8,
GLE1, ALG11, EXTL3, FGF12, SPR, FXN, MTRR, RILPL1, ALDH18A1, ARSI, TFG, DPH5, FRMD4A, C19orf12, RPL35, RNASEH1, UNC13A, CHRNE, ACOX1, SLC25A1, MT-CO1, MYH2, MYPN, ITGA7, COL6A2,
SBF2, ATP6V0A2, RPS15A, NEFL, GFPT1, SLC31A1, PDXK, ARV1, SRY, INPP4A, MEGF10, EYA1, WARS2, OBSCN, SLC25A19, AFG3L2, TPM2, CD59, SDHA, SLC39A13, MYOT, PPP3CA, CAMSAP1, GDAP2, RHOBTB2,
SCN1A, VWA1, FKRP, GUK1, PI4KA, FBXO38, PAX3, TRAF7, SPG7, RPL31, PPIB, ATXN2, SLC52A2, CELF2, COMP, TBCK, ASXL2, NEB, MFN2, JAG2, CCNF, DNM1L, SACS, HYCC1, MINPP1,
SMG9, DYRK1A, DYM, COA7, RPL8, TIMM8A, KIFBP, ERLIN2, ELOVL4, PTS, DMXL2, AARS1, NDUFC2, DHRS3, PRNP, GCH1, FLNB, COX6A1, FA2H, RETREG1, HCN1, SVBP, DHTKD1, LMX1B, LIG3,
HNRNPDL, RNF170, CCDC8, JPH1, COL6A3, MYH7, TRIP4, COL6A1, DYNC1H1, KCNH5, PRR12, POU3F4, HINT1, TREM2, FARS2, SLC6A3, AFG2A, YWHAG, WDR48, IFIH1, PAX1, DNM2, ASNS, SLC35C1, RNU7-1,
POLG, SLC30A9, JKAMP, SQSTM1, CHASERR, CAV3, RPS19, PRORP, SIGMAR1, TOP2B, SLC25A21, ERCC6, EEF1A2, EMC1, SCO2, TBK1, FGF13, RPS26, RRM2B, RAB3A, EMD, KANSL1, GABRB2, RPL27, TIA1,
SPRED2, KCNJ2, PIGA, MCM3AP, HNRNPA1, NECAP1, TSEN54, CSGALNACT1, MB, POMGNT1, SZT2, ADAR, TWNK, RFC4, ACTL6B, LEF1, PMP2, PNKP, DNM1, FBXO28, CUL7, FGD4, POPDC1, GALC, SMARCE1,
PPARG, KARS1, PABPN1, TMEM63B, ERBB4, LGI1, DGUOK, GRIN2D, RPS24, TERT, ADAMTS15, DDHD1, VPS37A, ALG14, PGBD5, CACNA2D1, CNBP, ORAI1, GBF1, PMP22, FDX2, MED11, GARS1, VAMP1, WASHC5,
VAPB, SYNE2, TRIM2, GBA2, POPDC3, REV3L, TSEN15

Exact source: HP:0009127
